Toll signaling pathway (TL-CAN)
Drosophila melanogaster, FlyBase signaling pathways

Identifier: FBgg0001059
Child terms with annotated genes: Extracellular spatzle activating pathway core components (TL-SPZC) (23); Toll-nf-kappab signaling pathway core components (TL-NFC) (12); Positive regulators of toll-nf-kappab signaling pathway (TL-NFP) (23); Negative regulators of toll-nf-kappab signaling pathway (TL-NFN) (19); Negative regulators of spatzle activating pathway (TL-SPZN) (4)

Extracellular spatzle activating pathway core components (TL-SPZC) (23):
- sphinx1 (sphinx1)
- PGRP-SC1a (Peptidoglycan recognition protein SC1a)
- modSP (modular serine protease)
- psh (persephone)
- CtsK1 (Cathepsin K1)
- sphe (spheroide)
- grass (Gram-positive Specific Serine protease)
- GNBP-like3 (GNBP-like 3)
- gd (gastrulation-defective)
- Hayan (hayan)
- snk (snake)
- SPE (Spatzle-Processing Enzyme)
- PGRP-SC2 (Peptidoglycan recognition protein SC2)
- pip (pipe)
- PGRP-SC1b (Peptidoglycan recognition protein SC1b)
- GNBP1 (Gram-negative bacteria binding protein 1)
- sphinx2 (sphinx2)
- ea (easter)
- MP1 (Melanization Protease 1)
- PGRP-SA (Peptidoglycan recognition protein SA)
- ndl (nudel)
- GNBP3 (Gram-negative bacteria binding protein 3)
- spirit (Serine Protease Immune Response Integrator)

Toll-nf-kappab signaling pathway core components (TL-NFC) (12):
spz, spz5, tub, Toll-7, wek, NT1, Tl, Dif, Myd88, Tehao, pll, dl

Positive regulators of toll-nf-kappab signaling pathway (TL-NFP) (23):
Aos1 asRNA:CR46018 cactin Dcr-2 dgrn Diap1 Doa dx for Gprk2 Herc4 Hrs lncRNA:CR33942 mop mts Pitslre Pli Pp2A-29B slmb Sumo Traf6 tws Uba2

Negative regulators of toll-nf-kappab signaling pathway (TL-NFN) (19):
- asRNA:CR11538 (antisense RNA:CR11538)
- cact (cactus)
- Dcp-1 (Death caspase-1)
- Drice (Death related ICE-like caspase)
- gro (groucho)
- krz (kurtz)
- lwr (lesswright)
- mir-210 (mir-210 stem loop)
- mir-317 (mir-317 stem loop)
- mir-8 (mir-8 stem loop)
- mir-958 (mir-958 stem loop)
- mir-959 (mir-959 stem loop)
- mir-960 (mir-960 stem loop)
- mir-961 (mir-961 stem loop)
- mir-962 (mir-962 stem loop)
- Pli (Pellino)
- puf (puffyeye)
- senju (senju)
- Ulp1 (Ulp1)

Negative regulators of spatzle activating pathway (TL-SPZN) (4):
- Spn88Ea (Serpin 88Ea)
- nec (necrotic)
- Spn42Dd (Serpin 42Dd)
- Spn27A (Serpin 27A)
